# Carbon dioxide

Organism: Homo sapiens
Source: Harmonizome dataset HMDB Metabolites of Enzymes
Set type: metabolite
Association: protein-metabolite associations by manual literature curation
Measurement: association by literature curation

A one-carbon compound with formula CO2 in which the carbon is attached to each oxygen atom by a double bond. A colourless, odourless gas under normal conditions, it is produced during respiration by all animals, fungi and microorganisms that depend directly or indirectly on living or decaying plants for food. (Chemical Entities of Biological Interest Ontology, CHEBI_16526)

Genes (105):
ACMSD ALAS1 ALAS2 ALDH1L1 ALDH1L2 ALDH6A1 AMD1 AMT ASPH BBOX1 BCKDHA BCKDHB CA1 CA12 CA13 CA14 CA2 CA3 CA4 CA5A CA5B CA6 CA7 CA8 CA9
CES1 CES2 CES5A CPOX CPS1 CSAD DDC DDT DLAT DLD ELOVL1 ELOVL2 ELOVL3 ELOVL4 ELOVL5 ELOVL6 ELOVL7 FASN GAD1 GAD2 GCDH GCSH GGCX GGT1 GGT5
GGT6 GGT7 GLDC HDC HIF1AN HPD HSD17B7 IDH1 IDH2 IDH3A IDH3B IDH3G KDM2A KDM2B LIPA ME1 ME2 ME3 MLYCD MSMO1 MVD NSDHL ODC1 OGDH OGDHL
OXSM P4HA1 P4HA2 P4HA3 PAICS PCK1 PCK2 PDHA1 PDHA2 PDHB PGD PHYH PISD PKLR PKM PLOD1 PLOD2 PLOD3 PPCDC PRDX6 QPRT SPTLC1 SPTLC2 SPTLC3 TMLHE
TYR UMPS UPB1 UROD UXS1

Link: http://www.hmdb.ca/metabolites/HMDB01967
